Organism: Homo sapiens
Source: Harmonizome dataset GO Molecular Function Annotations 2015
Set type: molecular function

Genes (175):
ADCY1, ADCY3, ADD1, ADD2, ADD3, AEBP1, AKAP5, ARPP21, ASPM, ATP2B1, ATP2B2, ATP2B3, ATP2B4, ATP5IF1, CACNA1C, CALD1, CAMK1, CAMK1D, CAMK1G, CAMK2A, CAMK2B, CAMK2D, CAMK2G, CAMK4, CAMKK1,
CAMKK2, CAMKV, CAMSAP1, CASK, CATIP, CDK5RAP2, CEP97, CFAP221, CNGA2, CNN1, CNN2, CNN3, CTH, DAPK1, DAPK2, DCX, DDX5, EDF1, EEA1, ENKUR, EPB41, EWSR1, FBXL2, GAP43, GEM,
GRIN1, GRM4, INVS, IQCB1, IQGAP1, IQGAP2, IQGAP3, ITPKA, ITPKB, ITPKC, KCNH1, KCNH5, KCNN1, KCNN2, KCNN3, KCNN4, KCNQ1, MAP2, MAP6, MAP6D1, MAPKAPK2, MAPKAPK3, MAPKAPK5, MARCKS, MARCKSL1,
MIP, MKNK1, MKNK2, MYH1, MYH10, MYH11, MYH13, MYH14, MYH15, MYH2, MYH3, MYH4, MYH6, MYH7, MYH8, MYH9, MYLK, MYLK2, MYO10, MYO15A, MYO1A, MYO1B, MYO1C, MYO1D, MYO1E,
MYO1F, MYO1G, MYO3A, MYO5A, MYO5B, MYO5C, MYO6, MYO7A, MYO9B, NDUFAF4, NOS1, NOS2, NOS3, NRGN, OBSCN, ORAI1, PCNT, PCP4, PDE1A, PDE1B, PDE1C, PHKA1, PHKA2, PHKB, PHKG1,
PHKG2, PLA2G6, PLCB1, PLCB3, PNCK, PPP3CA, PPP3CB, PPP3CC, PPP3R1, RASGRF2, REM1, RGS1, RGS16, RGS2, RGS4, RIT1, RIT2, RRAD, RYR1, RYR2, RYR3, SCN5A, SLC8A1, SLC8A2, SLC8A3,
SLC9A1, SNTA1, SNTB1, SNTB2, SPA17, SPATA17, SPHK1, SPTAN1, SPTBN1, SRY, STRN, STRN3, STRN4, SYT1, TJP1, TRPM4, TRPV1, TRPV4, TRPV5, TRPV6, TTN, UBR4, USP6, VAMP2, WFS1

Set: calmodulin binding
Interacting selectively and non-covalently with calmodulin, a calcium-binding protein with many roles, both in the calcium-bound and calcium-free states. (Gene Ontology, GO_0005516)
Link: http://amigo.geneontology.org/amigo/term/GO:0005516
